Organism: Drosophila melanogaster
Source: Gene Ontology annotations
Aspect: molecular function
Further genes annotated only to more specific terms: 377
Evidence codes: IBA biological aspect of ancestor; IDA direct assay; IEA electronic annotation; IMP mutant phenotype; ISS sequence or structural similarity; NAS non-traceable author statement; TAS traceable author statement

Genes annotated directly (214):
- ac: enables, TAS PMID:1525829
- Acf: enables, IDA PMID:12192034; IBA
- AIF: enables, ISS
- Antp: enables, IDA PMID:7903398; IEA
- aop: enables, IDA PMID:30412049; IEA
- ase: enables, IDA PMID:19851284
- ash2: enables, IDA (occurs in imaginal disc; occurs in wing; happens during instar larval or pupal development) PMID:21310711
- aust: enables, IDA PMID:18268101
- bap: enables, IDA PMID:12175492; IEA
- Bap111: enables, IEA; ISS PMID:11331758
- Bap60: enables, IDA PMID:16083904
- BEAF-32: enables, IDA PMID:30008320; IDA PMID:9001253; IEA
- bi: enables, IDA PMID:1497674; IEA
- borr: enables, IDA PMID:18268101
- br: enables, IDA PMID:12464428
- brm: enables, IBA; IEA
- byn: enables, IEA; ISS PMID:7958884
- cas: enables, IDA PMID:9436984
- CG10321: enables, IDA PMID:23085320
- CG10366: enables, IDA PMID:23085320
- CG10669: enables, ISS
- CG12219: enables, IDA PMID:23085320
- CG12391: enables, IDA PMID:23085320
- CG14710: enables, IDA PMID:23085320
- CG14711: enables, IDA PMID:23085320
- CG1792: enables, IDA PMID:23085320
- CG18605: enables, ISS
- CG30020 (uncharacterized protein): enables, IDA PMID:23085320
- CG30431: enables, IDA PMID:23085320; IEA
- CG44002: enables, IDA PMID:23085320
- CG4730: enables, IDA PMID:23085320
- CG4820: enables, IDA PMID:23085320
- CG5641: enables, ISS; IBA
- ci: enables, NAS PMID:2166702
- Clamp (Chromatin-linked adaptor for MSL proteins): enables, IDA PMID:23873939; IMP PMID:31320325
- Clk: enables, IDA PMID:16543224; NAS PMID:9616122; NAS PMID:9630223; IEA
- Cp190 (Centrosomal protein 190kD): enables, IDA PMID:15574329; IDA PMID:30008320
- CrebA: enables, IDA PMID:1532159
- CrebB: enables, IMP PMID:7651429; IEA
- crm: enables, NAS PMID:9310333
- croc: enables, IDA PMID:7489720; IEA
- ct: enables, TAS PMID:11810238; IEA
- CTCF: enables, IDA PMID:30008320
- cyc: enables, IDA PMID:16543224; IEA
- D (Dichaete): enables, IDA PMID:9622621; IEA
- Dfd: enables, IDA PMID:9380747; IEA
- disco: enables, IDA PMID:10525342
- Dp: enables, IDA PMID:8022787
- dpn: enables, IDA PMID:19851284; IEA
- Dref: enables, IDA PMID:19136464; IEA
- Dsp1: enables, IDA PMID:8072548; IEA
- dwg: enables, IDA PMID:23085320
- E(z): enables, NAS PMID:12408863
- E2f1: enables, IDA PMID:8114698
- EcR: enables, NAS PMID:10920384; IDA PMID:21981918; IEA
- Eip75B: enables, IDA PMID:21981918; IEA
- esg: enables, IDA PMID:7958894; IDA PMID:8620833
- eve: enables, IDA PMID:9380747; IEA
- ewg: enables, NAS PMID:8388540
- exd: enables, IDA PMID:10067897; IDA PMID:16403493; IEA
- fs(1)K10: enables, ISS PMID:12553295
- ftz-f1: enables, IDA PMID:1732738; IEA
- Galphai (G protein alpha subunit i): enables, IDA PMID:21855794
- gcm: enables, IDA PMID:8962155; IEA
- gl (glass): enables, IMP PMID:7604032
- Gnf1: enables, IDA PMID:1592002; NAS PMID:9647634; IEA; IBA
- grh: enables, IDA PMID:8196641
- gsb-n: enables, NAS PMID:3123319; IEA
- GV1: enables, IDA PMID:10428466
- her: enables, TAS PMID:12350340
- His2A:CG31618: enables, NAS PMID:2536150; IEA; ISS
- His2A:CG33808: enables, NAS PMID:2536150; IEA; ISS
- His2A:CG33814: enables, NAS PMID:2536150; IEA; ISS
- His2A:CG33817 (histone H2A): enables, NAS PMID:2536150; IEA; ISS
- His2A:CG33820: enables, NAS PMID:2536150; IEA; ISS
- His2A:CG33823: enables, NAS PMID:2536150; IEA; ISS
- His2A:CG33826: enables, NAS PMID:2536150; IEA; ISS
- His2A:CG33829: enables, NAS PMID:2536150; IEA; ISS
- His2A:CG33832 (histone H2A): enables, NAS PMID:2536150; IEA; ISS
- His2A:CG33835: enables, NAS PMID:2536150; IEA; ISS
- His2A:CG33838: enables, NAS PMID:2536150; IEA; ISS
- His2A:CG33841: enables, NAS PMID:2536150; IEA; ISS
- His2A:CG33844 (histone H2A): enables, NAS PMID:2536150; IEA; ISS
- His2A:CG33847: enables, NAS PMID:2536150; IEA; ISS
- His2A:CG33850: enables, NAS PMID:2536150; IEA; ISS
- His2A:CG33862: enables, NAS PMID:2536150; IEA; ISS
- His2A:CG33865: enables, NAS PMID:2536150; IEA; ISS
- His2B:CG17949: enables, NAS PMID:117830; IEA; ISS; IBA
- His2B:CG33868: enables, NAS PMID:117830; IEA; ISS; IBA
- His2B:CG33870: enables, NAS PMID:117830; IEA; ISS; IBA
- His2B:CG33872: enables, NAS PMID:117830; IEA; ISS; IBA
- His2B:CG33874: enables, NAS PMID:117830; IEA; ISS; IBA
- His2B:CG33876: enables, NAS PMID:117830; IEA; ISS; IBA
- His2B:CG33878: enables, NAS PMID:117830; IEA; ISS; IBA
- His2B:CG33880: enables, NAS PMID:117830; IEA; ISS; IBA
- His2B:CG33882: enables, NAS PMID:117830; IEA; ISS; IBA
- His2B:CG33884: enables, NAS PMID:117830; IEA; ISS; IBA
- His2B:CG33886 (histone H2B): enables, NAS PMID:117830; IEA; ISS; IBA
- His2B:CG33888: enables, NAS PMID:117830; IEA; ISS; IBA
- His2B:CG33890: enables, NAS PMID:117830; IEA; ISS; IBA
- His2B:CG33892: enables, NAS PMID:117830; IEA; ISS; IBA
- His2B:CG33894: enables, NAS PMID:117830; IEA; ISS; IBA
- His2B:CG33896: enables, NAS PMID:117830; IEA; ISS; IBA
- His2B:CG33898 (histone H2B): enables, NAS PMID:117830; IEA; ISS; IBA
- His2B:CG33900: enables, NAS PMID:117830; IEA; ISS; IBA
- His2B:CG33902: enables, NAS PMID:117830; IEA; ISS; IBA
- His2B:CG33904: enables, NAS PMID:117830; IEA; ISS; IBA
- His2B:CG33906: enables, NAS PMID:117830; IEA; ISS; IBA
- His2B:CG33908: enables, NAS PMID:117830; IEA; ISS; IBA
- His2B:CG33910: enables, NAS PMID:117830; IEA; ISS; IBA
- His3.3A: enables, NAS PMID:7557364; IEA
- His3.3B: enables, NAS PMID:1748304; IEA
- His4:CG31611: enables, IDA PMID:8690091; IEA
- His4:CG33869: enables, IDA PMID:8690091; IEA
- His4:CG33871: enables, IDA PMID:8690091; IEA
- His4:CG33873: enables, IDA PMID:8690091; IEA
- His4:CG33875: enables, IDA PMID:8690091; IEA
- His4:CG33877: enables, IDA PMID:8690091; IEA
- His4:CG33879: enables, IDA PMID:8690091; IEA
- His4:CG33881 (histone H4): enables, IDA PMID:8690091; IEA
- His4:CG33883: enables, IDA PMID:8690091; IEA
- His4:CG33885: enables, IDA PMID:8690091; IEA
- His4:CG33887: enables, IDA PMID:8690091; IEA
- His4:CG33889: enables, IDA PMID:8690091; IEA
- His4:CG33891 (histone H4): enables, IDA PMID:8690091; IEA
- His4:CG33893: enables, IDA PMID:8690091; IEA
- His4:CG33895: enables, IDA PMID:8690091; IEA
- His4:CG33897: enables, IDA PMID:8690091; IEA
- His4:CG33899: enables, IDA PMID:8690091; IEA
- His4:CG33901: enables, IDA PMID:8690091; IEA
- His4:CG33903: enables, IDA PMID:8690091; IEA
- His4:CG33905: enables, IDA PMID:8690091; IEA
- His4:CG33907: enables, IDA PMID:8690091; IEA
- His4:CG33909: enables, IDA PMID:8690091; IEA
- His4r: enables, IDA PMID:8690091; IEA
- HmgD: enables, IDA PMID:1373803; IEA
- hry: enables, IDA PMID:8649374; IEA
- Hsf: enables, TAS PMID:10766736; IDA PMID:16929308; IDA PMID:1899357; IEA
- hth: enables, IDA PMID:10067897; IDA PMID:16403493; IEA
- Irbp: contributes to, IDA PMID:8663250 | enables, IDA PMID:7809101; IDA PMID:8157678; IEA; ISS PMID:7809101
- kay: enables, IDA PMID:2116361; IEA
- ken: enables, IMP PMID:14518006
- lola: enables, IDA PMID:29212035
- lolal: enables, IDA PMID:21821048
- lz: enables, IDA PMID:15879554; IEA
- Mef2: enables, IDA PMID:12366381; IEA
- mip120: enables, IDA PMID:12490953
- mip130: enables, IDA PMID:12490953; IBA
- mod: enables, IDA PMID:1425581
- mod(mdg4): enables, IDA PMID:21821048; IDA PMID:30008320
- Mondo (mondo): contributes to, ISS PMID:11230181
- msl-1: enables, IDA PMID:16547172; IMP PMID:31320325
- msl-2: enables, IDA PMID:18724933; IDA PMID:20139418; IMP PMID:23873939; IDA PMID:25452275; 2 more
- mud (mushroom body defect): enables, IDA PMID:21855794
- Myb: enables, IDA PMID:12490953; IEA
- Myc: enables, IDA PMID:8929412
- Ndf: enables, IDA PMID:29759984; IBA
- nom: enables, IDA PMID:23085320
- odd: enables, NAS PMID:2120051
- Odj: enables, IDA PMID:23085320
- omd: enables, IDA PMID:31018143
- Orc3 (Origin recognition complex subunit 3): enables, NAS PMID:11715043; IEA
- osa: enables, IDA PMID:10601025; NAS PMID:9271118; IEA
- otp: enables, IDA PMID:7902124; IEA; IBA
- ovo: enables, IDA PMID:10637336; IDA PMID:11290304
- pad: enables, IDA PMID:23085320
- Paris: enables, IDA PMID:23085320; IEA
- Pbp45: enables, IDA PMID:14966271; IDA PMID:9310383
- Pbp49: enables, IDA PMID:14966271; IDA PMID:9310383
- Pbp95: enables, IDA PMID:14966271; IDA PMID:9310383; IEA
- Pc: enables, IDA PMID:30008320
- pdm2: enables, IMP PMID:1496003; IEA
- Pep: enables, IDA PMID:9722628
- ph-p: enables, IDA PMID:30008320
- pho (pleiohomeotic): enables, IDA PMID:10433918; IDA PMID:16618800
- pita: enables, IDA PMID:16369566
- prd: enables, NAS PMID:2877746; IEA
- pros: enables, IDA PMID:12791270; IDA PMID:17141154; IEA
- Psc (Posterior sex combs): enables, IDA PMID:18981224
- psq: enables, IDA PMID:21821048; IEA
- Pur-alpha: enables, ISS PMID:17698009
- retn: enables, IDA PMID:11867548; IDA PMID:8622680; IEA; IBA
- RfC4: enables, IMP PMID:11438670; IEA
- RYBP (Ring and YY1 Binding Protein): enables, IDA PMID:19255589; IBA
- scro: enables, IEA; ISS PMID:10842079
- SF2: enables, IDA PMID:8769651
- sna: enables, IDA PMID:19851284
- spel1: enables, NAS PMID:10077620
- srp: enables, IDA PMID:12374748; IDA PMID:8187633
- Sry-beta (Serendipity beta): enables, IDA PMID:1732741; IDA PMID:1868833; IDA PMID:2081456; IDA PMID:23085320
- Sry-delta: enables, IDA PMID:2081456; IDA PMID:23085320; IDA PMID:7958928
- Stat92E: enables, IEA; ISS PMID:8608595
- Su(H): enables, IDA PMID:10673509; IDA PMID:29629869; IDA (part of Notch signaling pathway; occurs in nucleus) PMID:37009823; IEA
- su(Hw): enables, IDA PMID:30008320; IMP PMID:7916729
- Su(var)2-HP2: enables, TAS PMID:12815720
- Su(z)12: enables, NAS PMID:12408863
- Su(z)2: enables, IDA PMID:18981224
- Taf4: enables, IDA PMID:15601843; IBA
- tin: enables, IDA PMID:19217429; IEA
- Top2: enables, IDA PMID:10751154; IEA
- Trf: enables, IDA PMID:10797011; IEA
- Trl: enables, IDA PMID:10347208; IDA PMID:11927561; IDA PMID:12601174; IDA PMID:19129218; 5 more
- tsh: enables, IDA PMID:8951796; IBA
- ttk: enables, IDA PMID:21821048
- twi: enables, IDA PMID:11688563; IDA PMID:29629869
- Ubx: enables, IDA PMID:10067897; IEA
- Ude: enables, IDA PMID:17306761; IDA PMID:21134127
- unk: enables, NAS PMID:1339381
- usp: enables, IDA PMID:21981918; IEA
- wdn: enables, IDA PMID:3141791; IEA
- yem: enables, IDA PMID:1606021
- zfh2 (Zn finger homeodomain 2): enables, TAS PMID:1680377; IEA
- Zif (Zinc-finger protein): enables, IDA PMID:23085320
- ZIPIC: enables, IDA PMID:23085320

Genes annotated directly: enables, IEA (455):
bab1, BtbVII, Cf2, Upf1, CG11560, ara, FoxL1, His1:CG33819, CG4617, FoxP, CG11617, His1:CG33813, Jra, PolD1, cic, dan, His1:CG33855, His3:CG33863, CG4004, His1:CG33801, CG31627, B-H2, CG11504, Abd-B, Rfx,
NfI, Dek, Tbp, CG14050, sv, Dlip3, CG46439, PCNA2, Mybbp1A, His1:CG33861, pan, Poxn, p53, MBD-like, CG11403, His3:CG33857, Ssb-c31a, CG3448, B-H1, gcm2, Asx, kn, tgo, ebd1, His1:CG31617,
Drgx, tou, CG10904, ERR, CG32006, CG15708, His3:CG33839, hng2, CG7745, brwl, Hr83, tplus3a, CG12498, RfC3, ey, Ravus, dom, Trf5, Hnf4, CG6689, His3:CG33818, mh, exex, egg, Fer3,
Ssrp, pre-mod(mdg4)-C, Rx, His1:CG33864, E(spl)m3-HLH, ftz, Eip74EF, Polr3B, His1:CG33822, FoxK, fd19B, run, Mcm6, bab2, Gen, BuGZ, Fen1, PolE1, CG11294, RunxA, DNAlig1, His1:CG33852, CG9727, ind, Lim1,
CG1965, cid, al, mid, Top3alpha, Sox102F, schlank, bdwf, tHMG2, TfIIEbeta, stwl, CG8119, Polr2F, Vsx1, CG34031, NFAT, Polr2C, Elba1, His3:CG33842, Cfp1, bcd, Scr, CG43342, His3:CG33803, CG12768,
CG12299, His1:CG33810, repo, Polr2A, lbl, mms4, Trf2, CG34367, CG1603, danr, Hr3, CG42526, CG3328, CG42304, dpa, Polr2J, CG18599, jumu, acj6, kni, Hr4, His1:CG33825, Sidpn, CG3386, ap,
Hmg-2, CG34149, His3:CG31613, His3:CG33854, dmrt99B, NK7.1, tos, E(spl)m7-HLH, Pph13, Hr51, CG18764, zen, Hr39, Elba2, Rrp1, Polr3C, unpg, DNAlig3, CG15812, knrl, ssp, Rel, Doc3, Fer1, fd3F,
rib, Dll, His3:CG33821, Atf3, toe, toy, His2Av, PolZ1, Dbx, spn-A, btn, Polr2E, Sox21b, CG45071, dmrt11E, svp, Ets98B, His1:CG33843, Cdc5, Mes2, Nf-YA, sba, CG18262, fd96Ca, Orc4,
H2.0, org-1, PolG1, His3:CG33830, His3:CG33836, enok, D1, Kdm2, His1:CG33807, Hmr, CG6683, Doc1, MBD-R2, Neu2, CG9948, E(spl)mdelta-HLH, hng3, PHDP, CHES-1-like, pdm3, Set2, Tet, CG5953, spn-D, Vsx2,
His3:CG33809, eg, CG15514, gce, inv, achi, TfIIFalpha, PolD2, Ptx1, Coop, bsh, CG7099, vri, Trf4, E(spl)m8-HLH, Cdep, cwo, foxo, Sox100B, CG13894, His3:CG33848, gsb, Awh, jigr1, Ets97D,
rec, CG15601, Tdg, Nthl1, Rtel1, CG8924, Dyro, CG34224, Eip78C, CG8765, CG8281, Ets21C, CG30403, Mcm5, insv, CG33017, CG34116, His3:CG33851, vis, BigH1, His1:CG33816, His3:CG33827, CG13204, Polr3D, His1:CG33828,
CG14135, Polr2L, mus81, zfh1, CG10949, slou, Dif, Hesr, CG32532, Deaf1, tHMG1, C15, CG4404, bbx, RunxB, PolA1, ebd2, Polr1D, Polr1A, CG10209, CG10631, HGTX, CG3163, cad, vnd,
Eip93F, mirr, Mcm7, lab, Poxm, Ets65A, lms, CG3919, hay, TFAM, ems, CG14965, Hr78, Mnt, CG12155, RPA2, drn, spn-B, RPA1, Top3beta, CG3726, tplus3b, Polr3A, Lmx1a, oc,
lbe, so, HmgZ, E5, CG9876, Doc2, PCNA, Su(var)3-7, CG4328, sd, CG13775, Dr, E(spl)m5-HLH, mus201, Xpd, CG14860, CG6163, Lim3, His1:CG33837, Rabex-5, Polr2K, Jarid2, tup, PolA2, CG15696,
His1:CG33834, RfC38, H15, CG8944, E(spl)mbeta-HLH, POLDIP2, Optix, mbf1, mei-9, CG11085, Crg-1, az2, CG12104, Kdm5, Mcm2, His1:CG33846, bs, CG14655, His1:CG33858, His1:CG33804, cag, Polr1B, dve, SoxN, Taf1,
His3:CG33866, dl, hng1, CG12609, His3:CG33815, en, PDCD-5, pb, htk, His3:CG33833, RPA3, Xpc, Sox21a, polybromo, caup, His1:CG33849, maf-S, Gsc, onecut, His3:CG33806, CG5180, Hel89B, Spt6, Sox14, PolE2,
Ku80, Adf1, ro, E(spl)mgamma-HLH, CG13895, ADD1, fd102C, abd-A, Dlip2, OdsH, Polr2B, His1:CG33840, PolQ, vvl, Mcm3, zen2, tj, CG16863, Fer2, rgr, Orc6, Hr38, Plzf, Polr1E, CG11858,
CG8142, Rtf1, CG10431, CG11723, dmrt93B, HHEX, dsx, His3:CG33860, Lhr, unc-4, cnc, Camta, Six4, Top1, dany, PolrMT, hbn, eyg, CG1602, His3:CG33824, His1:CG33831, CG6276, His3:CG33845, CG6654, His3:CG33812,
lov, fkh, nub, Parp1, Blm

Genes annotated directly: enables, IEA; IBA (8):
- CG12909 (uncharacterized protein)
- baf (barrier to autointegration factor)
- mei-W68 (meiotic W68)
- Iswi (Imitation SWI)
- Bap170 (Brahma associated protein 170kD)
- dup (double parked)
- DNAlig4 (DNA ligase 4)
- Mi-2 (Mi-2)

Genes annotated directly: enables, IBA (18):
- aly (always early)
- CG32202 (uncharacterized protein)
- CG5181 (uncharacterized protein)
- CG5815 (uncharacterized protein)
- Chd1 (Chromodomain-helicase-DNA-binding protein 1)
- Chd3 (Chd3)
- cry (cryptochrome)
- cutlet (cutlet)
- elg1 (enhanced level of genomic instability 1)
- Etl1 (Etl1)
- kis (kismet)
- phr6-4 ((6-4)-photolyase)
- Rrp47 (Ribosomal RNA processing 47)
- SMC1 (Structural maintenance of chromosomes 1)
- Taf12 (TBP-associated factor 12)
- tim (timeless)
- timeout (timeout)
- tio (tiptop)

Genes annotated directly: enables, IEA; ISS (6):
- Hey (Hairy/E(spl)-related with YRPW motif)
- His2A:CG33853 (histone H2A)
- His2A:CG33856 (histone H2A)
- His2A:CG33859 (histone H2A)
- Hmx (H6-like-homeobox)
- Ino80 (INO80 complex subunit)

Shown not to apply (1):
- Coop : enables, IDA PMID:20439429

Complexes and other annotated entities (5):
- DSIF transcription elongation complex: enables, IDA PMID:20504953
- Mitochondrial DNA polymerase gamma complex: enables, IDA PMID:15537632
- NoRC chromatin remodelling complex: enables, IDA PMID:22426536
- PCNA homotrimer: enables, NAS PMID:10747065
- ToRC chromatin remodelling complex: enables, IDA PMID:22426536

GO term: DNA binding
Any molecular function by which a gene product interacts selectively and non-covalently with DNA (deoxyribonucleic acid).
Identifier: GO:0003677
Parent terms: is a nucleic acid binding
Child terms with annotated genes: DNA secondary structure binding (14); bent DNA binding (3); damaged DNA binding (23); double-stranded DNA binding (614); single-stranded DNA binding (49); DNA binding, bending (5); chromatin DNA binding (92); sequence-specific DNA binding (640); G-quadruplex DNA binding (2)
